Organism: Rattus norvegicus
Source: miEAA, GO Annotations indirect mature

microRNAs (6):
rno-miR-124-3p rno-miR-206-3p rno-miR-376b-5p rno-let-7d-5p rno-miR-10b-5p rno-miR-134-5p

microRNA set: nerve growth factor signaling pathway (GO:0038180)
